MEF2C
Homo sapiens, Enrichr library Transcription Factor PPIs

Set type: proteins that physically interact with the named protein or belong to its complex

Genes (50):
ACLY, ASCL1, CARM1, CCNB1, CDK1, CIT, COPS5, CSNK2A1, CSNK2A2, EP300, EPAS1, GATA4, HDAC4, HDAC5, HDAC7, IFRD1, KDM1A, MAPK11, MAPK12, MAPK13, MAPK14, MAPK7, MEF2D, MYOD1, MYOG,
NCOA2, NCOA3, NOTCH1, PHB2, PLA2G12A, PRKACA, PRKCA, PRKDC, RPS6KA3, SIRT1, SIRT5, SMAD2, SOX18, SP1, SPTBN1, SUMO1, TEAD1, TFCP2, TRIP6, TWIST2, UBC, UFC1, VGLL2, VGLL4, YWHAZ
